Organism: Homo sapiens
Source: Harmonizome dataset COMPARTMENTS Text-mining Protein Localization Evidence Scores
Set type: cellular component
Association: protein-cellular component associations from automated text-mining of biomedical literature
Measurement: association by text-mining

Genes (10):
- LTF (lactotransferrin)
- RAP1A (RAP1A, member of RAS oncogene family)
- CYBB (cytochrome b-245 beta chain)
- ANXA7 (annexin A7)
- ITGAM (integrin subunit alpha M)
- DECR1 (2,4-dienoyl-CoA reductase 1)
- FUT4 (fucosyltransferase 4)
- CD63 (CD63 molecule)
- PTPA (protein phosphatase 2 phosphatase activator)
- SEBOX (SEBOX homeobox)

Gene set: specific granule membrane
The lipid bilayer surrounding a specific granule, a granule with a membranous, tubular internal structure, found primarily in mature neutrophil cells. Most are released into the extracellular fluid. Specific granules contain lactoferrin, lysozyme, vitamin B12 binding protein and elastase. (Gene Ontology, GO_0035579)
